Organism: Homo sapiens
Source: miEAA, GO Annotations indirect mature

microRNAs (4):
- hsa-miR-124-3p
- hsa-miR-130a-3p
- hsa-miR-205-5p
- hsa-miR-375-3p

microRNA set: regulation of cellular component organization (GO:0051128)
